# histone arginine deiminase activity

Organism: Bos taurus
Source: Gene Ontology annotations
Aspect: molecular function
Evidence codes: IBA biological aspect of ancestor; IEA electronic annotation

Catalysis of the reaction: H2O + histone 3 L-arginyl = histone 3 L-citrullyl + NH4+, resulting in histone citrullination.

Genes annotated directly (1):
- PADI4 (peptidyl arginine deiminase 4): enables, IBA; IEA

Identifier: GO:0140794
Synonyms: histone-arginine deiminase activity
Parent terms: is a protein-arginine deiminase activity; is a histone modifying activity
Child terms with annotated genes: histone H3 arginine deiminase activity (1)
